GO term: cell-cell junction maintenance
Species: Homo sapiens
Database: Gene Ontology annotations
Description: The maintenance of junctions between cells.
Identifier: GO:0045217
Synonyms: intercellular junction maintenance
Parent terms: is a cell junction maintenance; is a cell-cell junction organization
Child terms with annotated genes: desmosome maintenance (3); adherens junction maintenance (8); paranodal junction maintenance (2)
Aspect: biological process
Evidence codes: IBA biological aspect of ancestor; IDA direct assay; IMP mutant phenotype; ISS sequence or structural similarity; NAS non-traceable author statement

Genes annotated directly (9):
- CD177 (CD177 molecule): involved in, IMP (happens during neutrophil extravasation; occurs in blood vessel endothelial cell) PMID:23202369; IBA
- CLDN3 (claudin 3): involved in, IDA PMID:36008380
- CSF1R (colony stimulating factor 1 receptor): involved in, IMP PMID:15117969
- F2R (coagulation factor II thrombin receptor): involved in, IMP (occurs in blood vessel endothelial cell) PMID:23202369
- F2RL1 (F2R like trypsin receptor 1): involved in, IMP (happens during neutrophil extravasation; occurs in blood vessel endothelial cell) PMID:23202369
- KIRREL1 (kirre like nephrin family adhesion molecule 1): involved in, IMP PMID:31472902
- NLGN2 (neuroligin 2): involved in, NAS PMID:10892652
- PARD6A (par-6 family cell polarity regulator alpha): involved in, ISS
- PRTN3 (proteinase 3): involved in, IMP (happens during neutrophil extravasation; occurs in blood vessel endothelial cell) PMID:23202369

Shown not to apply (1):
- MYADM (myeloid associated differentiation marker): involved in, IMP PMID:23264465

Further genes annotated to more specific terms (13):
- WHRN (whirlin)
- TJP1 (tight junction protein 1)
- FERMT2 (FERM domain containing kindlin 2)
- DSC1 (desmocollin 1)
- PKP1 (plakophilin 1)
- CNTNAP1 (contactin associated protein 1)
- MTSS1 (MTSS I-BAR domain containing 1)
- CAMSAP3 (calmodulin regulated spectrin associated protein family member 3)
- AFDN (afadin, adherens junction formation factor)
- INAVA (innate immunity activator)
- PLEKHA7 (pleckstrin homology domain containing A7)
- KIFC3 (kinesin family member C3)
- DSP (desmoplakin)
